Organism: Homo sapiens
Source: Harmonizome dataset Pathway Commons Protein-Protein Interactions
Set type: interacting protein
Association: protein-protein associations from low-throughput or high-throughput protein-protein interaction data
Measurement: association by data aggregation

Genes (54):
ABCC4, ADGRL4, AKT1, ATP1B3, ATP6V1D, BSG, CD40, CD47, CD59, CD63, CLDND1, CYTH2, ELAVL1, EMP1, EMP3, FAP, GLMP, HGSNAT, ICAM2, IL13RA2, LAMP1, LAMP2, LNPEP, MPZL1, MPZL2,
NPC1, NPTN, PACC1, PLPP2, PRNP, PTPRJ, PTRH2, RPL10L, RPS15, RPS2, SCARB2, SLC11A2, SLC12A2, SLC15A4, SLC25A3, SLC29A1, SLC36A4, SLC3A2, SLC43A3, SLC46A1, SLC7A1, SLC9A7, SLCO3A1, SPPL2A, SYPL1,
TMEM181, TMEM87A, TSPAN3, UBC

Gene set: ATP6V0A2
ATPase, H+ transporting, lysosomal V0 subunit a2. The protein encoded by this gene is a subunit of the vacuolar ATPase (v-ATPase), an heteromultimeric enzyme that is present in intracellular vesicles and in the plasma membrane of specialized cells, and which is essential for the acidification of diverse cellular components. V-ATPase is comprised of a membrane peripheral V(1) domain for ATP hydrolysis, and an integral membrane V(0) domain for proton translocation. The subunit encoded by this gene is a component of the V(0) domain. Mutations in this gene are a cause of both cutis laxa type II and wrinkly skin syndrome. [provided by RefSeq, Jul 2009] (NCBI Entrez Gene Database, 23545)
Link: http://www.ncbi.nlm.nih.gov/gene/23545
